# ZNF217 MCF7 HG19

Organism: Homo sapiens
Source: ChEA3, ENCODE ChIP-seq library
Content: genes bound by the factor in one ENCODE ChIP-seq experiment

Putative targets (1430):
MIR663B, LTA4H, PLEKHA3, INTS12, ZKSCAN5, CD8A, S100A11, ARHGAP12, UBC, TIPARP-AS1, PIK3C2G, GPN3, SMURF2, PIP4P2, YWHAZ, PLPP2, TARS2, SCFD1, RALA, MED28, LSR, MIR3134, MATCAP2, ANO6, KRTAP5-10,
RNU12, RNF224, GIN1, H2AC6, CDC40, MIR181A2HG, EIF2B5, SEMA3B, NR1D1, CDC37L1, GSN, MIR24-2, NACA4P, MRPL46, PRMT5, MIR548AC, AIMP1, FREM2, MSMB, SEPTIN12, RFESD, ZNF433, COLEC12, NAT8B, LINC00469,
HLTF, MGP, CIPC, EVI2A, ITGA2, AZI2, SPIN1, FER1L4, WSB2, NSUN3, KDM3A, BHLHE40, PARP2, STX6, ZHX1, USP30, MIR326, OR7E91P, FKBP2, NMUR2, CHPT1, UEVLD, MAGI3, TMEM229A, COPS5,
EIF3E, EPN3, HNRNPA2B1, ARHGAP32, AP4B1, ACP3, NUCB2, MYADM, RAB17, RHOBTB3, LSM14A, DCUN1D3, MARCHF7, CLIC3, FSD1L, UPK3B, CETN4P, PCDHA6, KRT80, SERINC5, USP15, CMPK2, N4BP2L2, H3C8, RAB11A,
DNAAF5, KAAG1, GNG10, COQ8B, SLC22A5, MSH6, ATP6V1G1, DLGAP1-AS1, SCAND3, ALG10, CENPU, LRATD1, LNPEP, ABCD3, CNIH1, IKZF2, TAS2R40, MESP1, PIP5K1A, NDUFS4, ATF2, MEST, RIPK2, CYP3A43, LPCAT3,
PPP1R13B, CASKIN2, MUC15, ETFA, OVOL2, CCNL1, PPAT, A2ML1, DUSP16, YPEL2, RNF115, RCC2, KLHL28, CA14, IL4R, SLC20A1, FOXA1, VPS45, DTWD1, FRS2, SMG8, PLA2G2F, IL1R1, SYTL5, GADD45A,
CLCN4, GTF2A1, CALM2, H4C8, SYNPO2, MUC1, PRPF40A, TES, ST8SIA4, IFT56, CFAP45, MINDY3, BFSP1, PCBP2, MIR4257, POLG, CRKL, PIGP, MIR563, CEBPB, HNRNPD, MIR770, B3GNT3, RNU6ATAC, FERMT2,
POM121C, TIFA, BASP1-AS1, TNK2, H4C3, MMP16, CMTR2, PA2G4, PAEP, AHNAK2, TENT5C, PYM1, HMGN4, MAX, LINC00324, CEP120, MECOM, MIR762, VWC2L, FNDC3A, SH3RF2, IVNS1ABP, PCF11, AAAS, GSE1,
MIR4469, ESRP1, MIR3197, DSCAM-AS1, PPARD, GJA3, PSMG3, CLIC4, UBALD1, TMEM168, CCDC159, DYSF, PSMA1, LINC00273, VTRNA1-1, UNK, CELA2A, LZIC, ELF5, KRT8, TBCK, FANCL, ADGRF4, AGBL5, RGL1,
ATP6V1H, KDM4B, MIR4328, SEMA3C, PC, MLPH, ABCC11, CA12, RNF223, UIMC1, RPS10P7, ZNF860, SPTBN2, GPX8, KBTBD2, RPL37, NCOA3, TBX2, GOLPH3L, PGR, SLC7A5, SRSF1, POLDIP3, CCDC88C, PSMD5,
MON2, FRYL, ZNF225, CALCR, IFRD1, GGCT, MALAT1, PKP1, H2BC7, CASD1, MYOM1, CDK12, POLG2, DNAJB9, ATOX1, CIB1, GREB1, MPV17, DMRT2, ABCB8, KLHL41, GSPT1, FOXJ3, LY6E-DT, ZNF507,
SLC7A5P2, HOXD12, PTPRE, MLLT11, TUFT1, ANXA2, KRT19, SMC4, IMPA1, ZNF148, SLC25A36, KCNK1, IKBKE, TMEM105, TMEM40, NBPF1, ARPC5, ZNF444, AFAP1, ACTRT3, PLD1, BCAM, KCNG3, IREB2, RPL21,
NIM1K, PARD6B, NUP35, TPM3, PA2G4P4, DTNB, MLF2, RHBDD2, SPATA2, CADPS, TMEM140, UGP2, TATDN1, SEC22B, RECQL, POGLUT3, TBC1D2, EHD1, PLA2G4B, WWP1, SLITRK6, BRINP3, BRIP1, GINS2, MRPS11,
RHCG, MTA3, RMND1, TTK, IWS1, SRSF7, SIKE1, RRAS, PRKAR1B, FRY, BBS12, TTC32, RASEF, GRHL1, ASIC3, GLIPR1L1, VPS26C, KLK6, PANK1, EIF2AK3, TMEM184A, MICOS10, ESAM, IRGQ, TASP1,
LINC00525, RNF19A, GALNT12, ROCK2, LSG1, STC1, RBL2, TBL1X, KCNE3, DZIP3, HACD1, UBAC2-AS1, CNOT2, LGALS8-AS1, RNASE4, PLXDC1, CHAC2, KRR1, DNAH3, PRRC1, ALCAM, NHSL1, DENND5B, PLEKHA7, BCL9,
TOMM70, RETREG1, SLC26A5, PRSS41, TIMM9, TSPAN16, OBSL1, CBLB, CSPP1, SNRPF, ERBB3, SSBP1, PPM1D, ANAPC13, CLDN4, MARCHF4, PHIP, H2AC21, CNOT8, LINC00052, RDX, NT5DC3, ETNPPL, MUC20, SLC9A2,
CD63, GBA1, SLC39A8, TIGD2, WDR36, NEAT1, PTPRH, TPRKB, RHOV, LINC00520, SSR3, CYP1B1, CLDN9, ESRG, NMBR, ECH1, GMFB, IMP3, ZHX2, FABP5, GFM2, PRPF18, GSTA4, HSPA4, ZDHHC17,
INO80C, POF1B, LINC00112, S100A2, NRK, USP6NL, OSGIN1, ABCA12, NBPF15, DDX39B, PRXL2A, EPB41, TGFBI, UPK2, ITGB2, KCNS3, SULF2, LINC00313, MCM3, CCDC107, SYT11, KRTAP3-1, DKK1, MESP2, MAST1,
HGD, KRT18, WBP4, HSD17B11, LARP4, UBE2T, MC1R, TFF1, ATIC, MRPL3, DSTN, BMP5, RASSF3, PRUNE1, UFL1, NFE2L2, PLS1, MCEE, FOS, H2BC11, THSD1P1, MIR4505, SLC30A6, ERC1, CD164,
LYPD1, ELAPOR1, GPRC5A, CDC42SE1, NDUFB3, MBNL3, CEP63, HCAR2, NIPAL2, MB21D2, DOK7, PKP4, ARRDC3, MIR4492, BPNT1, RPRD2, ISL2, FANCG, MIRLET7E, TNS1, MIOS, HSPH1, TNRC6A, SNORD45B, USP25,
ORC5, GBE1, VWA1, ZSCAN31, GAR1, MIR4252, GPNMB, TIA1, ZNRF1, FXYD7, PRLR, CNIH3, KLF6, INO80B-WBP1, TACSTD2, RPS5, HSPA13, MIR4729, SULT2B1, PTMA, POP4, POLR3E, CMYA5, STX16, BATF,
CTDSP1, PRSS21, CNPY1, FEZF1, MRPL30, PGAP1, RAP1GDS1, AGAP2, FKBP4, CITED2, PRC1, TMSB4X, TBP, RNU4ATAC, C1QTNF6, STS, CD55, NXT2, SENP1, GPR107, FRA10AC1, CT62, CPAP, EEIG2, PARP4,
KHDC4, HIP1R, ATAD2, SPRED2, TRIL, MIR548H4, PPP6R3, RIN1, MS4A7, ZG16B, B3GNT6, ZNF562, NEU1, INO80B, ANKRD36BP2, TMPRSS11F, CORO2B, UGT1A6, ZNF212, METTL15, TAF1B, NBN, DLG2, ANKRD2, HIGD2A,
UNC13D, RARG, SYBU, ERAP2, PHF13, PRKAB2, PTGER4, USP8, EXOC6B, SRI, MIR933, FAIM, SLC5A11, SERPINA1, GPATCH4, CIP2A, CCND1, PAXBP1, RAB24, WDR31, GOLIM4, H3C12, CLN3, FAM168A, ANKMY2,
PPM1J, HABP2, RPPH1, RAET1L, NUP155, DTNA, RIOX2, TMEM126B, ANKRD22, KRT5, MIR635, CDH3, PAICS, ZNF750, CCN5, HIVEP2, RAD52, IKBKG, FHIP2A, PADI3, ZNF227, NXNL2, AJUBA, UBXN7, SLC13A2,
OSGIN2, FOXS1, BCL7C, TTBK2, SSBP2, CATSPERB, SALL4, SPPL2A, TSEN54, EID2, BTG1, KLHL9, TMTC2, PLEKHF2, IGSF3, ZNF669, LRTOMT, IL38, ARHGAP17, ZMYND11, STAT6, AHSA2P, SLC44A1, EDN1, AHDC1,
MIR3622B, SLC27A4, ZNF853, CDCA7L, LATS1, TIPARP, FBXO27, ARHGAP10, PLK1, MIR4472-2, PIM2, CRCP, KDM7A, DCLK2, SNAR-E, EHD4, TBC1D12, ATF6, TCP11L1, ZNF569, MIR4761, FMO9P, ANKRD19P, COX7C, CD58,
NDUFB9, ZNF230, AGXT, ZNF367, IFT80, ANXA6, NEO1, CCNP, ZMYND8, MIR374A, CRPPA, CXCL9, FKBP3, PRR15L, MITD1, SLC11A2, MYLIP, WDR70, RPL32, HEATR6, PGAP6, MAFK, MRPL48, MTMR1, IGFL4,
KAT2B, EPPK1, PIGB, MIR548AD, GTPBP8, MT2A, DCAF4, MEPCE, MGST1, ANG, RBM45, TMEM177, S100A8, CLTB, ATR, PDCD2, STXBP1, BOD1, CCN2, MIR4450, IL1RN, MIR4429, WASF1, MIR155, KRT24,
KLHDC9, CDHR1, SLC16A11, NR2F2, AIFM1, CYB5B, ABCA15P, NPC2, B3GNT2, DENND2C, OSBPL10, COPS4, ZFPM1, ITGB4, TJP2, CLEC2A, SPRED1, AP4E1, ARHGEF6, NEK6, ARL4A, PTK6, ANP32A, TRIM37, MIR3654,
ATXN1, MTUS1, KCNMB1, SLC9A1, MIR141, HNRNPA1L2, PTGR1, NADK2, UBQLN1, KDELR2, LINC00479, TTC14, SH2D4B, MIR4708, RMRP, MIR3936HG, VTRNA1-3, PLBD2, SLC5A6, SHISA9, EXOC5, NECTIN4, CENPF, SPNS3, GADD45G,
MIR3150A, SDR9C7, MIR4521, RCAN3AS, CRYBG2, APOL4, ZNF518A, RDH13, SCARNA20, NKAPP1, CUEDC1, BASP1, CDH26, ISG20, ITSN2, CRIP2, EPS8, MAL2, PRKAG2, BMF, AP1G2, VPS13B, PLXNB2, CLIP1, SLC35D1,
NEBL, TAFA2, PCOTH, IL27, MIR545, CSDE1, SNORA7A, MIR23A, PTPN4, F7, FAF1, MALL, SNAPC1, ARNT, TANK, CLCF1, UFSP1, ZEB1, MRPS31, RHOC, TPI1P2, ME1, NDUFS7, LUC7L2, IL23A,
MIR4675, ITGAV, EID2B, GOLT1B, MEIS1, ZFYVE26, ESR1, FBXO16, TRAPPC6B, DNMBP, NFATC4, SHTN1, BICDL1, DCUN1D5, CLDN24, ANXA3, MYNN, SLC45A4, COL18A1, ST6GALNAC1, SNORD114-3, MIR4692, PDE3B, TUBA1A, TESMIN,
DHFR2, PPM1H, KIAA0586, TRIM59, OLMALINC, KMT2E-AS1, GABPB1-IT1, MST1P2, SERPINA3, SELENOP, GOLT1A, NAPEPLD, BLNK, CD209, SYT8, IGSF9, PSMD7, DAP, SCARNA6, VPS72, ALDH3B2, CBR3, LINC00111, MYL6, SNORD63,
TSLIG3B, S100P, KIF18A, RC3H2, MGAT2, IFT46, NDUFA9, CCDC148, ZNF346, KRT7, TBX3, MRPS14, RDH16, DEPDC1B, MCCC1, BCL9L, NAALADL2, SMARCA5, MIR27A, NFIB, TMSB10, NUDCD1, HSPA5, MIR211, NUMA1,
PTPN21, SEM1, ENY2, CALHM3, ZNF76, ARL14, TRIM44, RSBN1, CPPED1, MIR4738, IER5L, SLC25A24, PRPS1, KCNK6, S100A10, ALOXE3, BMS1, FFAR2, COX16, ANXA9, ZEB1-AS1, HMGA1P7, SLC25A45, SPDL1, SLC37A3,
AHNAK, MFGE8, RERG, TMEM212, SDAD1, ZNF546, ZBTB43, TNPO3, MB, BIN2, U2SURP, TBC1D19, GABPB1, COMMD2, ZSCAN9, SIX2, CYP4F3, NIPSNAP1, TUT7, CBLC, ZNF570, POLE3, SCAF1, FMN1, SHF,
RCAN3, LAMP2, NR1H3, CEACAM19, HUS1, KYAT1, IL24, IQCK, RPS29, TOGARAM1, CBLL1, RBM3, PDE4D, SEMA6A, MIPEP, DPPA2, POLR3B, UBAC2, LYRM7, PLEKHA8P1, NOCT, PKP2, ELOVL5, STX19, MPP7,
TAX1BP1, ADGRE5, GTF3A, FAM201A, AIF1L, SNAI2, VEGFC, TTC7A, H2AC7, RCSD1, CAPN8, CFAP74, WDR35, TTF2, DCAF7, TCAF1, KMT2E, ELF1, MRPS23, MIR200C, VKORC1, COQ7, DCLRE1B, SOCS4, RAB11B,
XG, MAPK10, MIR21, PATJ, PPP1R3F, LAMC1, TRIM34, FKBP7, BNC1, STARD10, LYRM1, NFKB1, TMEM18, ZKSCAN8, SPNS1, DMPK, POT1, SNORD114-1, SNX13, CELF4, WFDC13, PRSS22, INTS2, SERINC4, TRIM56,
TAGLN2, PLEKHG2, IDH1, LONRF2, CD274, DIS3, XGY2, GPR37, ATP6V0A1, P2RX7, METTL2A, FAT2, MED25, GYPC, KCNK15, ST8SIA1, VIM, MIR623, CCT4, MAGED2, PUS10, LY6E, FNTB, GDPD3, CYFIP2,
TRPS1, ANAPC5, PSMG3-AS1, RNF216, FOSL2, GON4L, ADGRV1, SPTSSB, ZNF341, RBM47, LDAF1, TFPI2, NTAN1, SNORA17A, ZNF410, ITPKC, ANKRD1, LINC00309, MTAP, EIF5A2, WDHD1, THAP5, STX16-NPEPL1, KCNJ13, WDFY2,
BTG2, SEMA4B, PARD3B, VSIG10, ACAD11, PART1, ANKRD18A, MPHOSPH10, RPL34, CCDC120, OPA1, KIAA0319, IMMT, TMEM205, JPX, GRB10, SIGLEC5, CST6, MIR4698, EFNA1, MIR92B, SNHG6, KMO, DPY19L2P1, DST,
METTL17, SSR4P1, GNG5, CLSTN1, FRAS1, OXSR1, ZG16, RPL24, ILF2, ARID2, MCAT, HOMEZ, MIR759, DOP1B, BRD3, KCNV1, OR4K5, TDRD9, UPK1A, MNAT1, SCIN, TM4SF4, LDLRAD1, NCOA7, MIR4648,
SLC4A10, PDZK1, LMNB1, CEP95, TSN, TNRC18, HOXC10, DDI2, WDR74, GTSF1L, PFKM, KNL1, HES1, GASK1B, B4GALT3, EMP2, FBXL16, PIKFYVE, NSA2, STC2, ESRP2, FOXK1, CYP51A1, MIR3935, TTC3,
DNAL1, TPD52L1, SCMH1, LEO1, ZFAND4, ZNF335, SCRIB, ATP2C2, MARCHF10, CELF3, RAF1, TBC1D3P1-DHX40P1, LRATD2, ESYT3, MIR550B1, MAT1A, TJP1, H2BC21, SIX5, ABCA1, NR4A3, POLR2K, PAK1, SHC3, TOR1AIP2,
NPR3, PUM2, FAM114A2, CBX3, JKAMP, EPCAM, FBP1, RDH5, AKAP1, TBC1D9, TNFSF15, RHOQ, H2AC11, AHRR, GOLM2, URB1, MGST2, PTH1R, PRSS27, TUT1, MIR365A, MIR3150B, VAMP5, KEAP1, MIR4513,
SYT12, PNPT1, MIR937, DENND1B, RIC8B, H3C4, NIPBL, CDK19, ATF1, USP32, HNRNPH1, HSDL2, ADGRG1, ZBTB25, TLE1, LRRC8A, PRELID1, ANP32E, ATG9B, MED23, EPB42, TBX6, DNAJC5B, GSTP1, LNP1,
SELENOT, RBBP5, PSMB1, LRBA, LIX1L, H2BC4, H2AC20, FSIP1, TMBIM4, ADGRG6, PER2, ABCG2, RTN4, PPP6R1, MIR550A1, GRHL2, COMMD7, B3GALNT1, ATP11B, TRPC1, IST1, POLR3C, TRA2B, ITGB8, RHBG,
MIR4754, SGK3, GUCA2A, TACR1, PIP5KL1, ZNF184, RAB26, PHF2, C2CD5, CIB3, NRAS, MYC, SLC1A5, INF2, TRIB1, CDS1, CGN, CAMK2G, SHPK, HMGA2, USP53, DUSP19, NR1D2, ID1, SPATA41,
CAST, SGMS2, GFER, RAD23B, ACP6, CAPN11, AP3S2, DDX5, GAPDHS, MIR4423, AFF1, GSTCD, RPL36AL, FANCM, ARL5B, UGT2B15, THBS1, RNF145, CALHM2, TGM1, USPL1, ATP5MC2, TEAD4, MED13, RASAL1,
SNORA11B, KLKB1, ACP2, ZC3HC1, RHOD, CTNS, NOP16, PDSS1, ZC3H6, KCNH7, NBEA, FEM1B, MINDY1, RBM25, HAS2, TSHB, PLCB4, BZW2, EBAG9, LY6D, CTNNAL1, CLTA, KIAA0513, MYL12B, SACK1A,
MAZ, AGR3, ANKRD39, MIR99B, RABAC1, ADIPOQ, ROPN1B, CATSPER3, ZNF430, PDZD8, ZBTB7B, NMNAT1, PABPC4L, MID1IP1, DPP9, PERP, IKBIP, KLC1, FILIP1L, STEAP4, AHCY, HYCC2, ZAP70, TP53TG5, SH3GLB2,
PTPRQ, HOXB4, ZNF576, MACC1, ARHGAP40, VCPKMT, TFAP2C, PARP1, CTNND2, GUSB, IL22RA2, AGR2, FBXL18, APPBP2, GLG1, NABP1, MIR3622A, VIPR1, HDAC7, PYROXD2, SNHG7, CRNDE, LGALS8, TMPRSS13, PEX13,
ATG14, PLRG1, INHA, STARD4, MYO6, AMOTL2, RNF43, ZCWPW1, NIPAL1, ISCA2, CCDC88A, ADARB1, DECR1, SF3B4, RTBDN, YEATS4, VTRNA1-2, PIBF1, SLC7A6, CPOX, NOTCH2NLA, N4BP3, MFAP3, AP5M1, MSX2,
SAE1, GTF3C5, FAM131A, MACROD1, SNORA17B, PIWIL3, PHF21A, SNORD114-2, CLASP1, TMPRSS4, ORAI3, MIR548H2, TSPAN5, ARL6IP6, ANLN, DHCR24, RBM39, RNU11, SYF2, CTF1, TGFB2, ZC3H15, SH3TC2, RNFT2, ABCA17P,
RPL21P28, HSPB1, APAF1, UTP3, EFR3B
